Organism: Homo sapiens
Source: Enrichr library Jensen COMPARTMENTS
Set type: proteins located in a subcellular compartment
Resource: http://compartments.jensenlab.org/

Genes (31):
ALB, BTC, CD2AP, CLSTN1, CYP2B6, EMD, FGFR4, FMN1, GDE1, GJA8, GPSM2, KLC1, LBR, LYZ, MAOB, MBP, MTM1, NOLC1, NRAS, P4HB, RAB6A, RHO, SEC61A1, SGSH, SULT1E1,
TARS1, TFDP3, TOR1A, TPD52L2, TRIM21, VDAC1

Set: Membrane stack
